rRNA (uridine-C5-)-methyltransferase activity
Sus scrofa, Gene Ontology annotations

Catalysis of the reaction: S-adenosyl-L-methionine + rRNA = S-adenosyl-L-homocysteine + rRNA containing C5-methyluridine.

Identifier: GO:0070041
Parent terms: is a C-methyltransferase activity; is a rRNA (uridine) methyltransferase activity
Aspect: molecular function
Evidence codes: IEA electronic annotation

Genes annotated directly (1):
- TRMT2B (tRNA methyltransferase 2 homolog B): enables, IEA
